Organism: Mus musculus
Source: miEAA, miRTarBase mature

microRNAs (8):
- mmu-miR-122-5p
- mmu-miR-199a-5p
- mmu-miR-214-3p
- mmu-miR-26a-1-3p
- mmu-miR-26a-5p
- mmu-miR-297a-5p
- mmu-miR-425-5p
- mmu-miR-9-5p

microRNA set: Ctgf
